# vasoconstriction of artery involved in ischemic response to lowering of systemic arterial blood pressure

Organism: Mus musculus
Source: Gene Ontology annotations
Aspect: biological process
Evidence codes: IDA direct assay

The vasoconstriction that is triggered by vasomotor excitation resulting from the detection of high carbon dioxide levels in the vasomotor center of the central nervous system.

Genes annotated directly (1):
- Manf (mesencephalic astrocyte-derived neurotrophic factor): acts upstream of or within, IDA PMID:18718866

Identifier: GO:0002014
Parent terms: is a positive regulation of systemic arterial blood pressure; is a vasoconstriction; part of regulation of systemic arterial blood pressure by ischemic conditions
